# heterochromatin maintenance (GO:0070829)

Organism: Drosophila melanogaster
Source: FlyEnrichr library GO Biological Process GeneRIF Predicted zscore
Set type: genes predicted for the term from their co-expression with genes already linked to it

Genes (18):
asl, Caf1-55, Cap-D2, Chro, CoRest, Cp190, Ino80, mbt, Mi-2, nito, pea, polo, polybromo, Prp40, pzg, Sfmbt, stwl, Top2
